Myeloid cell, Skeletal muscle
Mus musculus, CellMarker 2.0

Cell Ontology: CL:0000763
Papers: Single-cell RNA sequencing and lipidomics reveal cell and lipid dynamics of fat infiltration in skeletal muscle. Journal of cachexia, sarcopenia and muscle 2020 (PMID 33244879)
Tissue: Skeletal muscle
Condition: normal

Marker genes (1):
- Cd68 (CD68 antigen): experiment (PMID 33244879)
